Structure: dorsal denticle
Species: Drosophila melanogaster
Database: Alliance of Genome Resources curated wild-type expression
Description: Large and pigmented denticle of the dorsal region of the larval cuticle. There is one row of denticles per segment. Posterior to it, there are two rows of cells that secrete smooth cuticle.
Identifier: FBbt:00005208
Synonyms: primary dorsal denticle
Parent terms: is a denticle

Genes expressed here (3):
- for (foraging): (third instar larval stage, in situ reporter) PMID:30303018
- m (miniature): (embryonic stage 16, RNA in situ) PMID:20647469; (embryonic stage 15, RNA in situ) PMID:20647469
- sha (shavenoid): (embryonic stage 16, RNA in situ) PMID:20647469; (embryonic stage 15, RNA in situ) PMID:20647469
